Compound: (S)-C33
Species: Homo sapiens
Database: Probes & Drugs

Targets (8):
- PDE7A (phosphodiesterase 7A): biochemical pActivity 8.6
- PDE10A (phosphodiesterase 10A): biochemical pActivity 8.64
- PDE2A (phosphodiesterase 2A): biochemical pActivity 8.62
- PDE9A (phosphodiesterase 9A): biochemical pActivity 7.96
- PDE5A (phosphodiesterase 5A): biochemical pActivity 6.44
- PDE8A (phosphodiesterase 8A): biochemical pActivity 9.0
- PDE4D (phosphodiesterase 4D): biochemical pActivity 8.89
- PDE1B (phosphodiesterase 1B): biochemical pActivity 6.26
